3-alpha-Androstanediol glucuronide
Homo sapiens, Harmonizome dataset HMDB Metabolites of Enzymes

Link: http://www.hmdb.ca/metabolites/HMDB10339
Set type: metabolite
Association: protein-metabolite associations by manual literature curation
Measurement: association by literature curation

Genes (19):
GUSB, UGT1A1, UGT1A10, UGT1A3, UGT1A4, UGT1A5, UGT1A6, UGT1A7, UGT1A8, UGT1A9, UGT2A1, UGT2A3, UGT2B10, UGT2B11, UGT2B15, UGT2B17, UGT2B28, UGT2B4, UGT2B7
